unipolar
Homo sapiens, Harmonizome dataset GeneRIF Biological Term Annotations

Set type: biological term
Association: gene-biological term associations from literature-supported statements describing functions of genes
Measurement: association by literature curation

Genes (25):
- GABRA3 (gamma-aminobutyric acid type A receptor subunit alpha3)
- CACNA1C (calcium voltage-gated channel subunit alpha1 C)
- CALB2 (calbindin 2)
- NRG1 (neuregulin 1)
- NR3C1 (nuclear receptor subfamily 3 group C member 1)
- MTHFR (methylenetetrahydrofolate reductase)
- LGALS1 (galectin 1)
- SLC6A15 (solute carrier family 6 member 15)
- SLC6A4 (solute carrier family 6 member 4)
- PTPRC (protein tyrosine phosphatase receptor type C)
- TPH1 (tryptophan hydroxylase 1)
- CREB1 (cAMP responsive element binding protein 1)
- TPH2 (tryptophan hydroxylase 2)
- CYP2D6 (cytochrome P450 family 2 subfamily D member 6 (gene/pseudogene))
- HTR2A (5-hydroxytryptamine receptor 2A)
- FKBP5 (FKBP prolyl isomerase 5)
- SYNE1 (spectrin repeat containing nuclear envelope protein 1)
- BDNF (brain derived neurotrophic factor)
- P2RX7 (purinergic receptor P2X 7)
- PRL (prolactin)
- OXTR (oxytocin receptor)
- DPP4 (dipeptidyl peptidase 4)
- DGKH (diacylglycerol kinase eta)
- S100B (S100 calcium binding protein B)
- ACE (angiotensin I converting enzyme)
